PRRX1 (paired related homeobox 1)
Homo sapiens, DoRothEA, low-confidence levels D and E

Confidence scale: A (highest, curated) to E (lowest, predicted from motifs or co-expression)

Confidence E, positive mode of regulation (1024):
AASDH, ABCA8, ABCB4, ABCC9, ABHD16B, ABI3BP, ACE, ACKR1, ACKR2, ACKR3, ACKR4, ACSM1, ADAM12, ADAMTS12, ADAMTS3, ADAMTSL1, ADAMTSL3, ADGRA2, ADGRL3, ADRA2A, AEBP1, AFAP1, AHDC1, AIP, AKR1C2,
ALDH1L2, ALKBH5, ALPK2, ANGPT2, ANGPTL2, ANGPTL3, ANGPTL5, ANK2, ANKDD1A, ANKEF1, ANKS1A, ANO3, ANO6, ANTXR1, ANXA4, ANXA5, AOC2, AP1S2, APLNR, APOD, APOL3, AQP1, AR, ARHGAP15, ARHGAP17,
ARHGAP33, ARHGAP42, ARHGEF2, ARHGEF25, ARID5B, ARPP21, ARSF, ARSG, ASIC1, ASPN, ATF7IP, ATP11C, ATP5F1B, ATP8B4, ATXN7, AXL, B4GALNT1, B4GALT2, BAG2, BAG4, BAIAP2, BDNF, BEND6, BGN, BHLHE22,
BICC1, BICD1, BMERB1, BMP4, BMX, BNC2, BOC, BRF2, BST1, BTBD3, BTK, C18orf54, C1R, C1S, C3, C3orf62, C7, CACNA1C, CACNA2D1, CACNB4, CALD1, CALHM2, CALHM5, CAMTA1, CAMTA2,
CAP2, CAPN5, CAPN6, CAPSL, CARD10, CASQ2, CCDC102B, CCDC171, CCDC3, CCDC80, CCL13, CCL19, CCL21, CCN5, CCND3, CCPG1, CCR8, CD109, CD209, CD248, CD276, CD34, CD44, CD70, CDC25B,
CDC27, CDH11, CDH13, CDH19, CDH6, CDH8, CDIN1, CDK14, CDKL1, CDKL4, CENPC, CEP15, CEP170, CEP192, CERCAM, CERS5, CES1, CFAP263, CFAP61, CFH, CFL2, CGAS, CGREF1, CH25H, CHADL,
CHD9, CHN2, CHRDL1, CHRM5, CHSY3, CLCF1, CLEC11A, CLEC1A, CLIC2, CLMP, CLSTN2, CMTM3, CNGB1, CNN3, CNOT3, CNRIP1, CNTNAP1, CNTNAP3B, COL12A1, COL14A1, COL15A1, COL16A1, COL1A1, COL1A2, COL21A1,
COL3A1, COL5A1, COL5A2, COL6A1, COL6A2, COL6A3, COL8A1, COL8A2, COLEC12, COMTD1, COXFA4L2, CP, CPE, CPEB1, CPED1, CPNE1, CPQ, CPXM2, CRPPA, CRY2, CRYZL1, CSF1, CSMD2, CSTF2T, CTDSPL2,
CTHRC1, CTIF, CTSC, CTSK, CXCL12, CXCL14, CYBRD1, CYP1B1, CYP4F2, CYP4X1, CYP7B1, CYS1, DAB2, DACT1, DBNDD2, DCAF5, DCLK1, DCN, DCTN5, DDIT4L, DDR2, DDX3Y, DEFB132, DENND2B, DENND4A,
DENR, DIMT1, DIO2, DIO3, DIPK2B, DKK2, DLGAP4, DMRT3, DMTN, DNAAF5, DNAH12, DNAI4, DNAJC22, DNAJC28, DOCK1, DOCK4, DOCK7, DOK5, DOK6, DORIP1, DPPA3, DPY19L1, DPYSL2, DPYSL3, DRAM1,
DSG1, DTNB, DUOXA1, DUSP7, DZIP1, EBF1, EBF2, ECM1, ECM2, ECSCR, EDA2R, EDIL3, EDNRA, EEF1AKMT3, EEIG2, EFEMP1, EFS, EGFLAM, EHBP1L1, EHMT2, EID1, EIF4G3, EIF5A2, ELF5, ELK3,
ELMO1, EMCN, EMILIN1, EMP3, EMX2, ENAH, ENPEP, ENPP4, EPB41L2, EPDR1, EPHA5, EPHB2, EPSTI1, ERG, ERGIC3, ERMAP, ERN2, ERVV-1, ESR1, ESRP2, ETFBKMT, ETV1, EYA2, EYA4, F10,
FABP3, FAM110B, FAM114A1, FAM117A, FAM120C, FAM171B, FAM180A, FAM180B, FAM20A, FAP, FAS, FAT1, FAT4, FBLN1, FBLN2, FBN1, FBXL7, FBXO11, FCER2, FCGR2B, FEZ1, FEZ2, FGF10, FGF18, FGF2,
FGF7, FGFR1, FGL1, FGL2, FIGNL2, FKBP10, FKBP14, FKBP7, FKBP9, FLNC, FLRT2, FLT3LG, FN1, FNDC1, FNDC3A, FOXC2, FOXRED2, FPR3, FRMD6, FRMPD2, FST, FSTL1, FYB1, GALNT12, GALNT13,
GALNT16, GASK1B, GEM, GFOD1, GIMAP2, GJD2, GLI2, GLI3, GLIPR1, GLIPR2, GLIS3, GLS, GLT8D2, GNA14, GNG12, GOLGA4, GOLIM4, GORAB, GPC3, GPC6, GPNMB, GPR176, GPX8, GREM1, GRIA3,
GRIP1, GRM4, GRM7, GSPT2, GTF3C2, GUCY1A2, GUCY1B1, GXYLT2, GYPC, GYPE, H2AC11, H2AC6, H2BC5, H4C12, HAPLN3, HAS2, HCFC2, HDAC9, HDC, HEPH, HGF, HHIPL1, HLA-DQB1, HLA-DRB1, HLA-DRB5,
HMCN1, HNRNPR, HOPX, HORMAD2, HOXC8, HPCAL1, HRH1, HRH2, HSD11B1, HSPA12A, HSPB8, HTR2A, HTRA1, HYAL1, HYAL3, HYCC1, IFI16, IFITM1, IFT52, IGDCC4, IGF1, IGFBP3, IGFBP4, IGFBP7, IKBIP,
IKZF4, IL11RA, IL17D, IL17RD, IL23R, IL33, INHBA, INPP4B, INSIG2, IRAG1, ISLR, ITGA11, ITGAD, ITGBL1, ITSN1, IVD, JAK1, JAM2, JAM3, JAZF1, KAT7, KCND2, KCND3, KCNE4, KCTD1,
KCTD12, KDELR3, KDM1B, KHDRBS1, KHDRBS3, KHSRP, KIAA0319, KIAA1217, KIAA1755, KIF18A, KIFAP3, KIRREL1, KITLG, KLHL13, KLK10, KLRC1, KRT10, KRT35, KRT6A, KRT86, KRTAP1-5, KRTAP10-8, KRTAP2-1, KRTAP2-4, KRTAP6-2,
L3MBTL4, LAMA4, LANCL2, LAPTM4A, LCP1, LEPR, LGALS1, LGALS9B, LGALS9C, LGI2, LHFPL6, LIMA1, LIMCH1, LIMS1, LIX1L, LMCD1, LOXL1, LPAR1, LPXN, LRFN5, LRP1, LRRC15, LRRC17, LRRC70, LRRN4,
LRRN4CL, LTBP1, LTBP2, LUC7L, LUM, LY6E, LY6G5C, LY96, MAEA, MAN1C1, MAP1A, MAP4K4, MAP7D3, MARCKS, MARCKSL1, MARVELD1, MASP1, MATN2, MBD2, MBIP, MBTPS2, MCC, MCM3AP, MCM6, MCTP1,
MCUB, MDFI, MDGA1, MECOM, MED14, MED15, MED18, MEDAG, MEF2C, MEOX2, MFAP2, MFAP4, MFSD12, MGA, MGP, MIA, MIB2, MID1, MILR1, MKX, MLIP, MLLT10, MMP11, MMP14, MMP2,
MNS1, MOBP, MOSPD2, MOXD1, MPDZ, MPP7, MPZL1, MRC2, MRTFA, MSC, MSGN1, MSH2, MSI2, MSRB3, MT-ND6, MTAP, MTRNR2L10, MUC15, MUC16, MUC3A, MXRA5, MYCN, MYH9, MYO18B, MYO1B,
MYOC, MYOF, MYOM1, MYOZ2, NAPG, NAV1, NAV3, NBAS, NCAM2, NCKIPSD, NDUFA9, NDUFAF7, NEMF, NETO2, NFE2L1, NFIB, NID2, NIPA2, NKTR, NKX2-1, NOD1, NOTCH3, NOVA1, NPHP4, NR2F1,
NR2F2, NR3C1, NRGN, NRN1, NRP1, NRP2, NRXN2, NT5E, NTRK2, NTS, NUBPL, NUP93, NUP98, NXPH3, OAF, OGDH, OGDHL, OGN, OLFML1, OLFML2B, OPLAH, OR11A1, OR1G1, OR2B2, OR4A47,
OR51A2, OR5B12, OR6C3, OR6C76, OR7A17, OR8S1, OSBPL10, OSBPL1A, OSBPL9, OSR1, P4HA3, PAFAH1B1, PALB2, PALLD, PAM, PAMR1, PAPPA, PARP11, PCDH11Y, PCDH17, PCDH18, PCDHB12, PCDHB7, PCDHGC3, PCNX4,
PCOLCE, PCSK5, PDCD7, PDE12, PDE1A, PDE1C, PDE3A, PDE7B, PDGFRA, PDGFRB, PDGFRL, PDIA3, PDIA5, PDLIM3, PDLIM5, PDPK1, PDPN, PDS5A, PEAK1, PFDN4, PGM5, PGR, PHF24, PHKG1, PHLDB2,
PI16, PIERCE2, PIK3CD, PIP4K2A, PITPNB, PKDREJ, PKMYT1, PKNOX2, PLA2G4A, PLAT, PLAU, PLCB1, PLEKHA4, PLEKHA5, PLEKHF1, PLEKHH3, PLOD2, PLPP3, PLPPR4, PLS3, PLSCR4, PLXDC2, PLXNC1, PMEPA1, PML,
PMP2, PMP22, PODN, PODNL1, POGLUT2, POGLUT3, POMGNT2, PPARGC1A, PPDPFL, PPFIA2, PPIC, PPP1R36, PPP1R8, PPP2R5E, PPP4R1, PPP6R2, PRAF2, PRCP, PRDM16, PREX2, PRICKLE1, PRKG1, PRNP, PROCR, PROKR2,
PROS1, PRP4K, PRPS2, PRR16, PRRX2, PRSS35, PSMA8, PSMC3, PSMG1, PTGER3, PTGES, PTGFR, PTGFRN, PTGIS, PTK7, PTPRA, PXK, PXT1, RAB23, RAB31, RAB36, RAB3IL1, RAB4B, RADIL, RALGAPA2,
RARRES1, RASL12, RASSF8, RBBP8, RBM17, RBM24, RBMS1, RBPJ, RCAN2, RCN1, RCN3, RECK, RELN, RERE, RERG, RFC3, RFX8, RGL1, RGS4, RHOJ, RHOQ, RIMS4, RNASE9, RNF111, RNF122,
RNF182, ROBO1, ROR1, RORB, RP1, RPL17, RPL17-C18orf32, RPP21, RRP1B, RSL24D1, RSPO3, RTN1, RUNX1, RUNX2, RYR2, S100A3, S100A4, SACS, SAMSN1, SARAF, SATB2, SCARA3, SCN3B, SEC22C, SEC24D,
SEL1L2, SEL1L3, SEMA3C, SEPTIN6, SEPTIN7, SERBP1, SERPINB3, SERPINB4, SERPINE2, SETBP1, SETD4, SETD5, SETD7, SFRP1, SFRP2, SFRP4, SFTA3, SGCD, SGCZ, SGTB, SH3KBP1, SHANK1, SHOX2, SHROOM2, SHROOM4,
SIRPA, SIX1, SLAIN2, SLC14A2, SLC15A3, SLC15A5, SLC16A1, SLC16A2, SLC16A7, SLC19A3, SLC22A3, SLC25A26, SLC26A10P, SLC2A13, SLC2A3, SLC35B1, SLC35G2, SLC43A3, SLC46A3, SLC6A20, SLC9A9, SLCO1A2, SLCO1B1, SLCO1B3, SLCO3A1,
SLFN11, SLIT2, SLIT3, SLITRK2, SMAD3, SMARCA1, SMARCA2, SMARCC1, SMARCE1, SMIM10, SNCAIP, SNED1, SNRPD1, SNRPN, SNTB2, SNTG1, SNX9, SOBP, SOCS7, SOD3, SOX5, SP1, SPARC, SPEN, SPRED1,
SPRED2, SPRY1, SQOR, SRGAP3, SRP54, SSC5D, SSPN, SSR1, SSTR3, SSUH2, STAC, STAC2, STEAP1, STEAP1B, STEAP2, STING1, STK3, STMN3, STXBP6, SULF1, SUMO1, SUN2, SVEP1, SYDE1, SYNPO2,
SYNRG, SYP, SYTL2, TAB1, TACR1, TAF11, TBC1D1, TBX18, TCF4, TCF7L1, TCTA, TDRD3, TEK, TEX101, TFPI, TFPI2, TGFB2, TGFB3, TGFBI, THBS2, THOC5, THSD7A, THY1, TIMP1, TIMP2,
TINAG, TIPE3, TLK2, TLL1, TM4SF1, TMEM11, TMEM119, TMEM200A, TMEM200C, TMEM260, TMEM47, TMEM62, TMX1, TNC, TNFAIP6, TNFAIP8, TNFRSF11B, TNFRSF21, TNFSF13B, TNNT3, TNXB, TOP6BL, TPBG, TPPP3, TPST1,
TPT1, TRDMT1, TRIM22, TRIM38, TRIM5, TRIM8, TRPS1, TRPV2, TSHZ2, TSHZ3, TSPAN18, TST, TTLL12, TTLL6, TWIST1, U2AF1, UBE2E2, UBR2, UCHL1, UFM1, UMAD1, UNC13B, UNC5D, VASN, VCAM1,
VCAN, VEGFC, VGLL3, VIM, VRK2, VSTM4, WDFY4, WIPF1, WWTR1, XPNPEP2, YAP1, YTHDC1, ZBTB3, ZC3H13, ZEB1, ZEB2, ZFHX4, ZFP36L1, ZFP64, ZFPM2, ZG16, ZHX3, ZMPSTE24, ZMYM2, ZNF177,
ZNF211, ZNF213, ZNF385D, ZNF423, ZNF521, ZNF528, ZNF559, ZNF565, ZNF568, ZNF596, ZNF611, ZNF624, ZNF652, ZNF705A, ZNF705G, ZNF727, ZNF728, ZNF780B, ZNG1A, ZNG1E, ZPBP, ZSCAN26, ZSCAN32, ZSCAN9
